Set: Nucleotide Catabolism R-HSA-8956319
Species: Homo sapiens
Database: Enrichr library Reactome 2022
Set type: genes taking part in a curated pathway
Resource: https://reactome.org/download-data

Genes (35):
ADPRM, AGXT2, DNPH1, DPYD, DPYS, ENTPD1, ENTPD2, ENTPD3, ENTPD4, ENTPD5, ENTPD6, ENTPD7, ENTPD8, GDA, ITPA, NT5C, NT5C1A, NT5C1B-RDH14, NT5C2, NT5C3A, NT5E, NT5M, NUDT1, NUDT15, NUDT16,
NUDT18, NUDT5, NUDT9, PPY, SAMHD1, SCO2, UPB1, UPP1, UPP2, XDH
